P7.aa
Caenorhabditis elegans, Alliance of Genome Resources curated wild-type expression

post-embryonic cell of pedigree P7.aa

Identifier: WBbt:0007261
Parent terms: is a post-embryonic cell

Genes expressed here (2):
- mab-5 (Homeobox protein mab-5): (Nematoda Life Stage, immunohistochemistry) PMID:8103754
- pag-3 (Zinc finger protein GFI1 homolog pag-3): (Nematoda Life Stage, immunohistochemistry) PMID:11923211
